# Ssr3

Organism: Mus musculus
Source: miEAA, miRTarBase mature

microRNAs (3):
mmu-miR-181a-5p mmu-miR-297a-5p mmu-miR-425-5p
